Organism: Homo sapiens
Source: Human Phenotype Ontology gene annotations

Genes with this phenotype in their diseases (3):
- AKT1 (AKT serine/threonine kinase 1): Proteus syndrome (ORPHA:744, frequent)
- PRORP (protein only RNase P catalytic subunit): combined oxidative phosphorylation deficiency 54 (OMIM:619737, 1/8)
- PROS1 (protein S): Severe hereditary thrombophilia due to congenital protein S deficiency (ORPHA:743, frequent)

Further genes annotated to more specific terms (23):
- IL10 (interleukin 10)
- IL23R (interleukin 23 receptor)
- TLR4 (toll like receptor 4)
- F13A1 (coagulation factor XIII A chain)
- FAS (Fas cell surface death receptor)
- IL12A-AS1 (IL12A antisense RNA 1)
- MEFV (MEFV innate immunity regulator, pyrin)
- CCR1 (C-C motif chemokine receptor 1)
- TGFB2 (transforming growth factor beta 2)
- SERPINC1 (serpin family C member 1)
- UBAC2 (UBA domain containing 2)
- F2 (coagulation factor II, thrombin)
- HLA-B (major histocompatibility complex, class I, B)
- KLRC4 (killer cell lectin like receptor C4)
- AEBP1 (AE binding protein 1)
- MTHFR (methylenetetrahydrofolate reductase)
- PROC (protein C, inactivator of coagulation factors Va and VIIIa)
- IL12A (interleukin 12A)
- ERAP1 (endoplasmic reticulum aminopeptidase 1)
- STAT4 (signal transducer and activator of transcription 4)
- IFNGR1 (interferon gamma receptor 1)
- C4A (complement C4A (Chido/Rodgers blood group))
- HABP2 (hyaluronan binding protein 2)

Phenotype: Thrombophlebitis
Inflammation of a vein associated with venous thrombosis (blood clot formation within the vein).
Identifier: HP:0004418
Parent terms: is a Venous thrombosis
Child terms with annotated genes: Superficial thrombophlebitis (18); Recurrent thrombophlebitis (7)
